lymphocyte activation involved in immune response
Homo sapiens, Harmonizome dataset GO Biological Process Annotations 2023

A change in morphology and behavior of a lymphocyte resulting from exposure to a specific antigen, mitogen, cytokine, chemokine, cellular ligand, or soluble factor, leading to the initiation or perpetuation of an immune response. (Gene Ontology, GO_0002285)

Link: http://amigo.geneontology.org/amigo/term/GO_0002285
Set type: biological process
Association: gene-biological process associations from curated gene annotations
Measurement: association by literature curation

Genes (24):
- CD1C (CD1c molecule)
- CD244 (CD244 molecule)
- CD74 (CD74 molecule)
- EIF2AK4 (eukaryotic translation initiation factor 2 alpha kinase 4)
- F2RL1 (F2R like trypsin receptor 1)
- GPR183 (G protein-coupled receptor 183)
- IFNA1 (interferon alpha 1)
- IFNA10 (interferon alpha 10)
- IFNA14 (interferon alpha 14)
- IFNA16 (interferon alpha 16)
- IFNA17 (interferon alpha 17)
- IFNA2 (interferon alpha 2)
- IFNA21 (interferon alpha 21)
- IFNA4 (interferon alpha 4)
- IFNA5 (interferon alpha 5)
- IFNA6 (interferon alpha 6)
- IFNA7 (interferon alpha 7)
- IFNA8 (interferon alpha 8)
- IFNB1 (interferon beta 1)
- IFNE (interferon epsilon)
- IFNK (interferon kappa)
- IFNW1 (interferon omega 1)
- LCP1 (lymphocyte cytosolic protein 1)
- MDK (midkine)
